# nuclear import (GO:0051170)

Organism: Danio rerio
Source: FishEnrichr library GO Biological Process 2018
Set type: genes annotated to a Gene Ontology biological process

Genes (30):
cse1l, fam53b, heatr3, hikeshi, htatip2, ipo11, ipo13b, ipo7, ipo8, ipo9, nup107, nup133, nup153, nup155, nup188, nup214, nup62l, nup85, nup88, nup93, nup98, nutf2, nutf2l, nxt2, pom121,
pttg1ipa, pttg1ipb, ran, si:ch73-182a11, tnpo3
